Organism: Homo sapiens
Source: ChEA3 tissue library, brain
Content: genes co-expressed with the factor in samples of this tissue

Co-expressed genes (300):
TRIM64DP, TRIM64EP, SPO11, CYP4F32P, RIOK3P1, ZFYVE9P1, LSM1P1, PIBF1, GOLT1B, CTB-162E12.1, RP11-548K12.10, HMGB3P13, ASS1P7, ZNF625-ZNF20, TP53INP1, PHIP, RPL7AP25, CLXN, OR10AA1P, CYP4F25P, RP11-278C7.2, RND3, SCEL, ADCY7, RP11-466G12.3,
RP11-359M6.2, CLK1, AC009091.1, DNAJC3, RP11-188P8.3, RP4-775D17.1, RP11-174C7.3, AC016549.1, ZBTB33, RP11-618P13.1, ZDHHC21, DUXB, CRK, IMMP1LP3, DCTN4, RP11-157L3.10, ADAMTS3, RP11-617O8.1, RAB14, SRSF6, CDK1, AC108463.2, RP11-509M23.1, ZZZ3, RP11-451O13.1,
RRH, MOB1A, SH3D19, ALG10B, CDK6, GPR161, TBC1D23, TPI1P4, DPY19L1P2, RMP64, PAPOLA, MAP3K1, CYP4F35P, FAM204A, KRT18P47, RP11-478C6.6, MARCKS, LRRC9, RP11-176H8.1, MAGEB2, TRIB2, SEMA6D, IGLV5-52, SLC16A1, SDCBP,
SLC66A1LP, AC097711.1, NDC80, DCUN1D1, GAGE12E, PDE4B, RP11-79D8.2, UPK2, ATP6V1G1P7, MELK, TMEM33, RP5-1041C10.3, C1GALT1, ABCA1, MFAP3, NUP43, DUSP6, SMAD5, STT3B, ETNK1, NOL8, MAP3K7, STT3A, NUP107, AC231657.1,
KIF14, ELOVL2, SUMO2P15, TAAR5, ACOX1, DDIAS, FLVCR1, SLC41A2, RRM1, TMEM167A, CPNE8, DDAH1, FAM117B, RP11-420C9.1, BZW1, SNRPGP10, ZNF137P, ASIC5, INTS4P1, PHLDA1, ZNF451, ZNF146, GRAMD1C, SMC4, ACTR3BP2,
SALL1, SCAF8, TRAF5, ZNF480, ZNF33A, ELOVL6, GAPDHP39, GNAI3, PSMA5, BLACE, SPRY1, RP11-713H12.1, EIF4E, ZNF12, BRCA2, PAICS, TRIM59, PRSS48, MTFR2, MRPL57P8, GPC6, SLC39A9, SCML1, RP11-193H5.2, ZNF649,
ZNF880, CA12, UHRF2, PTPRZ1, ST8SIA4, ZNF439, MTNAP1, AP3M1, TASOR, CH17-39B16.1, CTD-3018O17.6, NUP210P3, NEK6, DCDC2, RDX, ICA1L, RAD51AP1, ZNF229, DCUN1D4, STARD3NL, HEATR5A, NBEAL1, RDH16, NUP155, SOS2,
RP11-565P22.6, SSBP2, C1orf146, TSPAN3, C3orf70, NUF2, USP1, HHIPL2, BMPR1B, RP11-708L7.7, RP11-611O2.3, RACGAP1, RP3-452M16.1, SAXO2, SMG8, CCDC150, CDCA5, NOC3L, MTCYBP19, RP11-385D13.1, HEATR1, DCAF13, ZNF436, RP11-504G3.4, RIMOC1,
HAPSTR1, GTF2E1, MAPK1IP1L, CHD1, ZNF286A, RP11-1415C14.4, TMPO, RP11-515E23.1, USP13, RP11-713H12.2, NEDD1, AC009500.2, AC011043.2, AC011841.1, HMGN4, SEC23B, CD101, GDI2, ARHGAP42, CLDN12, RP11-529H22.1, AP000889.1, ZFR, CSRP2, SEC22B,
SMC3, PTEN, SRGAP2C, ZNF969P, PPP1CB, SLC33A1, RAD21, WDR75, GRPEL2, CEP57, H2AZ1, TECRL, DLGAP5, MKI67, PRKDC, CASP2, CSPG4P4Y, SUGT1, HAT1, RAP2C, USP9X, NBPF14, S100PBP, VN1R81P, ZNF345,
RBBP8, RBBP4P1, PUM1, PARP9, ZMYM2, OR6K1P, CKS2, EED, KRCC1, RHOJ, RP11-705C15.2, CYP4F60P, GPN1, SALL3, LARP1P1, MMS22L, CPSF2, ZMYM5, SRSF3, GOT2P2, CYP4F30P, TCF12, ANKRD36BP1, RFX7, ADAM9,
CTB-70D19.1, WEE1, EPRS1, SOX6, ARHGAP15, TREX1, PDCD10, BIRC6, GID4, NAA25, AC083899.3, TCF4, ZNF462, CBX5, ZGRF1, KLRA1P, TET2, SPATA13, APOBR, THOC2, TAF2, TTC27, LYPLAL1, DNAJB7, RP11-235E17.5

Transcription factor: ZNF845 (zinc finger protein 845)
